Organism: Dictyostelium discoideum
Source: Gene Ontology annotations
Aspect: cellular component
Evidence codes: IEA electronic annotation; ISS sequence or structural similarity

Genes annotated directly (2):
- mocs2l (molybdenum cofactor synthesis protein 2 large subunit): part of, IEA; ISS
- mocs2s (molybdenum cofactor synthesis protein 2 small subunit): part of, ISS; IEA

GO term: molybdopterin synthase complex
A heterotetrameric protein complex that catalyses sulfur transfer from the sulfur carrier subunit of molybdopterin synthase to precursor Z to synthesize molybdopterin as part of molybdopterin cofactor (Moco) biosynthesis. In E. coli the subunits are MoaE and MoaD; in human, MOCS2B and MOCS2A. Moco biosynthesis and its constituent molecules are evolutionarily conserved.
Identifier: GO:1990140
Synonyms: molybdopterin converting factor complex; MPT synthase complex
Parent terms: is a sulfurtransferase complex
